Organism: Homo sapiens
Source: Harmonizome dataset Pathway Commons Protein-Protein Interactions
Set type: interacting protein
Association: protein-protein associations from low-throughput or high-throughput protein-protein interaction data
Measurement: association by data aggregation

Genes (2138):
PCBP1, APOE, HIC2, EIF4G1, ANAPC5, BSG, TIMM50, DNAJC9, SOX2, TECR, VTA1, USP24, SLC25A5, KRT77, BRIX1, TRAFD1, CDK9, GTF3C1, SRP72, VAT1, PCDH1, IPO5, OLA1, YARS1, ATP5PB,
CDIPT, USP7, PKN2, NCLN, STAT2, SLC25A42, TIMM10, RPS17, YTHDC2, HAUS8, HTATSF1, RAB5B, API5, SFXN1, ZC3H15, XRN2, CNN2, FBXO22, PFKL, IKBKE, EDC4, CERS1, MTA1, LAS1L, XPO7,
CHP1, SCAP, EXOC7, NIPSNAP1, MTHFD1, SSR3, ITGA6, GEMIN4, KRT14, CLTC, MELK, SREBF1, SQSTM1, EIF2S3, CPT2, PPP2R5C, VKORC1, RALY, SEC31B, ARL8B, CYB5B, EIF3E, UBL4A, AP3S1, TNFRSF1B,
KRT8, KIF27, HSD17B12, CDC42EP1, ATP2B4, SREK1, CTSH, TUBB3, ARF6, POLR2B, PPIA, DDX18, PTPN9, SND1, SERPINB12, ERLIN2, CUL5, XPO6, EHMT1, RDH13, FAF1, TUBA1A, RAD23A, CWC15, ITGB5,
TNIK, HSPA4L, TNFRSF14, EPB41L2, DST, DDX21, MED13L, GIPC1, ILK, MAP2K3, LAT, TNRC6B, GCFC2, EIF3A, ERCC6L, HNRNPD, SEC24B, TM9SF2, SSR1, MMS19, GNAS, PCNT, HBE1, DKC1, XRCC6,
RPS6KB2, SNRPA1, EXOC2, PRPF40A, MYO1E, NIBAN2, NEURL4, PKN1, CHD9, PHC3, GNL3, KRT5, RAB5C, MED23, GEMIN2, LMNB1, ACSM3, PIN1, ANAPC1, CAMKK2, ECPAS, SAR1B, HMGB1, SGO2, RABAC1,
RPL3, IMPDH2, AZI2, TTC9C, MARK2, PCMT1, KHDRBS1, TFRC, USP10, ITPK1, PYCR1, LETM1, PSME3, DYNC1LI2, TFG, BABAM1, PSMD1, MATR3, RNF17, MED14, RPS24, SGPL1, FAF2, TNK1, ELAVL1,
RPL11, DCTN1, HERC2, PSMA5, ALYREF, CHD1L, PDZD8, GSDME, ARGLU1, TTN, LRRC59, NFKB2, NPEPPS, DICER1, AKR7A2, INTS13, CDC27, PFDN2, CSE1L, LENG9, COMT, GTF3C6, PML, IQGAP2, TANK,
HNRNPDL, ABCF1, NDUFA2, G3BP1, CCT7, STK10, AGA, TUBGCP4, HOXC9, SF3B1, DIAPH3, H1-4, RPL29, LSM2, RPS9, RAB23, AGO2, AIMP1, TTF2, KIF2C, TARS2, EIF3D, GEMIN6, HSPE1, RPS11,
ATXN10, DDX17, EPRS1, ACSL5, RPS23, WDR33, TNFRSF1A, EIF4A3, TMED9, PCBP2, RPS12, MED15, MLH1, RNF32-DT, RTN4, RBM45, GSTP1, NACC1, TCERG1, RFC2, NUP85, MED11, H1-5, LGALS4, EIF3L,
RAD18, GNB4, CUL3, RPL15, RTCB, CYFIP1, MYC, LRRFIP2, SPTAN1, PICALM, RPS18, SRSF2, RPS14, SDHA, HEATR1, KRTCAP2, DRG1, PRKCA, HSPBP1, TMEM205, RPS4X, CUL2, PIKFYVE, TRIM33, SPTBN1,
DDX52, CFH, PUM1, TUBB6, TUBGCP3, HSPA8, PELP1, SEPTIN7, MED24, PCED1B, CLP1, PTBP1, CANX, RPS25, RAB21, RPS5, LLGL2, SF3B5, HNRNPH3, KIFBP, NUF2, MTA3, HSP90AA1, MYO15B, TNK2,
PSMD4, UBE2N, UTP18, SYK, HMGA1, PSMB5, MARCKS, DHX30, SEH1L, AURKA, RPL23, HNRNPUL2, H2BC21, LONP1, ACSL3, G6PD, UPF1, PRRC2C, MYH14, DUSP23, SLC9A8, PTP4A3, YWHAH, HSP90B1, IFIH1,
TM9SF4, NIPSNAP2, SRSF3, UBB, SENP3, ALG1, RNF130, HSPA1L, TUBB, SCN5A, HM13, STT3A, DDX3X, KRT73, NUP153, CCT3, SUPT16H, ARHGAP8, RPL14, DDX46, F2, MCCC2, TTLL12, ZCCHC10, NQO2,
LENG1, ABL1, RNF2, CDK3, CD9, TAF5L, SMARCAD1, NASP, INTS8, DDX19A, SART1, RPN1, NCOA3, SNRPB, FLG2, PTBP2, EIF3I, DIDO1, TBC1D15, SUMO3, ATR, ERCC1, LARP1, NACA, S100A7,
RIOK1, ESYT2, TNPO3, FLOT1, SPAST, ATP5MG, SCFD1, BUB3, PAICS, UBE2Q1, RPL18, MYBBP1A, PTPN14, SLC25A10, FBXO6, NAT10, VCAM1, UBTF, TBC1D4, EIF4A1, RALA, RXRB, TTR, BCR, IDS,
REPS1, NEK9, DDX47, ACOT8, YME1L1, SH3BP5, INTS12, UBE2M, NDUFA5, EPB41L3, CLCA2, PDPK1, MYCBP2, CDC16, NOMO3, RFX1, ATM, NUP155, NUP98, VDAC1, SMC2, MED27, ATRX, EPHX1, AP3B1,
SF1, SUCLG2, HNRNPH1, FOXK1, DDX39B, GPN3, GJC2, TAGLN2, GOLGA2, KDM1A, HLA-B, TNS2, IARS1, GNB2, GSK3B, YY1, PIGS, OSBPL8, RAB8B, TMLHE, U2SURP, CPT1A, CD2AP, RBM10, NUP50,
RPL28, CAMK2D, AAK1, AFG2B, TRIP11, DPM1, DDX20, RAB1B, PSMC5, CEPT1, STXBP5, KRT2, GSTK1, LGR4, CHKB, SLIRP, CALCOCO2, HASPIN, KPNA2, AP1M1, HAUS6, OSGEP, ATAD2, DNM1L, FBXW7,
RAD50, AKT1, POLR1C, POLR1A, INF2, ARHGEF1, INTS6, ELOC, SF3A3, SF3B4, RPS6KA1, LYPLA2, TRMT112, AHSG, PPM1D, TOMM70, ZFR, CCDC59, TP53, ACADSB, RPL13A, EEFSEC, PSMC3, TRABD, SNRPB2,
MED1, ATP5PF, LPCAT1, VPS33A, GYS1, BBC3, PRPF6, MET, BMI1, SLC25A1, EMG1, ECT2, EPPK1, CASP4, POLR2H, ALDH3A2, USP19, ILF2, MDH2, RPL31, ESD, SCAMP3, HBS1L, TWF1, KRT1,
RPL17, ZNF232, GOLGA7, FLNB, BAX, PGAM5, FEN1, NEFM, CCN1, MARK3, TUBB2B, ATAD3A, KRT9, EIF3K, MSH3, DERL1, SET, ALB, RB1, YWHAE, UCK2, HARS1, CAMTA1, SF3A2, SCRIB,
RBM39, SNX2, KLK3, HMGB2, ORC3, ZNF292, G3BP2, PLEK2, RAC3, MED17, TANC2, SMARCA5, SMAD1, TYMS, NOLC1, CRKL, TNPO2, HP, CAPG, EXOSC6, H2AC6, TIA1, SEC23B, RBFOX2, IMMT,
FAM120A, M6PR, SUZ12, SKP1, SNUPN, PSMB3, TF, CUL4A, PSME4, SMC4, MED22, TMEM109, ZNF768, CBX3, FAM162A, PPL, RPS3, SLC25A3, MTX1, NIP7, TOP1, EIF4A2, HSPA6, GPRC5A, DMWD,
UBA5, WIPI2, USP48, MED7, TCP1, HAUS2, MAPK1, PIK3R2, TUBG1, PRKAB2, PIK3R4, RAF1, RPL7, PPP1CB, VPS36, HSPA4, MAST2, RRAS, S100A8, KPNA4, IKBKG, AP1B1, ATP5PO, CCT4, PLEC,
SRSF4, SACM1L, HNRNPM, TMX1, PPID, CSNK2B, NUP210, DNAJC13, HAUS7, CPSF7, IRAK1, HRNR, VPS35, KNL1, PPIH, LDHA, TUBB1, NAA15, CPSF6, HJURP, JARID2, MCM4, RPL27A, RPS3A, RER1,
TPR, ST13, GARIN5B, ACTC1, ABHD12, PRKAA1, MED13, FHOD1, UFL1, ADAP1, XAB2, RANBP9, PARP4, ALDH1B1, MED20, TARDBP, CDK8, PLOD3, TPM1, SNRPD3, HSD17B4, CARD10, SMCHD1, DAD1, TBK1,
DARS1, H3C2, STMN1, LUC7L3, ORC2, SUMO1, CDK12, MSH2, EHD4, RCOR2, HNRNPK, SMC1A, HSPH1, ANXA2, USO1, SLIT2, DNTTIP2, GABBR1, PPP2CA, GCDH, PRKAA2, TOMM22, OAT, DLST, MTREX,
AHNAK, EEF1A2, SF3B3, SUGT1, TELO2, PPP1CC, ANAPC7, RPS19BP1, PAXIP1, SIGMAR1, MKI67, DNAJB5, PIGK, ABCD3, MCM6, ARF3, TRIM28, VIM, RPL7A, PRSS1, STARD10, CAPRIN1, TRUB1, RPL26, SCYL2,
PLRG1, RAD21, MOGS, FIP1L1, TFIP11, PPIL1, PPP2CB, LIMA1, UBC, RCOR1, ETF1, MRPL19, SRP14, SNRNP35, NDUFS2, HAUS3, H2AX, ZNF568, NUP188, RNPC3, P4HA2, YBX1, ARHGEF2, NAA38, ANLN,
VPS51, SQOR, LIMS1, UTP6, GLUD1, ATP5F1B, NCAPD2, TMEM33, RAC2, SEC61A2, AIFM1, NSUN5, ATG4B, BID, GULP1, PRDX6, PCCB, FN1, NELFCD, HHIP, ARHGEF4, ADRM1, MARK1, RIF1, DNAJB11,
HACD3, LDB3, NRG1, PDCD7, CHMP2A, THOC2, MED12, BTBD8, MAD2L1, PSMB4, CHD3, HNRNPC, SRI, HSPD1, MAIP1, TNRC6C, PPAN, APOC3, RHOT2, CNOT10, DDB1, FKBP8, MED29, ZMPSTE24, PABPN1,
WIZ, RAN, IGF2R, SNRNP40, UBD, RPS6KA4, RAB6A, ALDOA, LMNA, KRT80, PAK4, RAD23B, CYTH2, POLD1, ATP5F1D, MYO9B, CDK19, EMD, SRRM2, PCF11, OR2T6, H1-1, PTBP3, PRSS3, DMAP1,
ERAL1, PSMD12, GSN, IGDCC4, HSPA12A, GNAI2, MIF, PTGES3, STK3, MRPS34, COPS5, CBL, TRIP12, FLII, EEF1A1, HIGD1A, RBBP7, KRT7, CLPP, YIPF1, NUP214, FAM186B, NUP205, RAB8A, KRT6A,
NCOR2, RPS6, PDLIM7, CAPNS1, RPL35A, DDX39A, RPS13, ERLIN1, MSN, RAI14, PSMC2, BUB1B, KIDINS220, POGZ, CAD, ATP5F1A, HELLS, ACTR1A, CEBPZ, ASB5, ACTR3, MAZ, CHAF1A, LRWD1, EIF3C,
SPNS1, TAOK1, ASAH1, MGME1, RPL4, RFX5, ZMAT5, COPE, AQR, MACROD1, CTNND1, EXOC1, SON, AASS, NOP58, EFTUD2, TSG101, SAFB, RPL8, SRSF6, ZNF638, UBE3C, NFIC, APOC2, NUP107,
RPL32, CPSF1, RPL35, PSMA6, ULK3, HNRNPR, HADHB, UCHL5, COASY, CAPZA1, LZTR1, BLM, SORBS3, ADAMTSL4, IPO4, MORF4L2, PARVA, PRPF8, SHC1, UBE2S, YBX3, APOA4, BUB1, PCYOX1, SIRT7,
APOA2, CTPS1, KPNB1, GALK1, CEP55, UTRN, EEF1E1, SRSF1, ZC3HC1, LMO7, ITGB1, SHROOM3, ZNF326, AKAP8, PRPF3, FLYWCH1, WDR6, PSMD2, CDC42, XRCC5, LSM3, YBEY, HDAC2, RPL36, PLAG1,
ARL2, PSMA2, RUVBL1, AGO3, COPS6, NDUFS1, MCM3, SNRNP70, PCM1, RPL21, APMAP, ARFGEF1, EIF4E, PPP2R5E, SNAPC4, SLC2A1, CTSD, POLR2A, LRRC47, CHCHD6, SEC22B, PFKM, LYZ, MAPRE1, MYO5C,
MORF4L1, DNAJC7, DNAJC10, PGRMC1, TAB1, OXSR1, QKI, ATG2B, UMPS, TTI1, CFB, YTHDF2, RPN2, LRRC4, NAP1L1, SMARCB1, CAPN1, AARS1, HYOU1, MYO18A, DHCR7, MAPKAP1, IER3IP1, RPA1, ATXN2L,
DNAJB2, PCNA, CABLES1, TRMT1L, EPS15, GTF2I, DDX6, MAP2K2, ETV5, RBM28, TNFAIP2, XPO5, KRT18, OR8D2, ITGB4, RAB4A, RAE1, RPL10A, CCAR1, PDE4B, STAU1, PRDX2, COX4I1, PDHA1, AGPS,
SERPINE1, NDUFAF3, APOB, POLR2C, RARS1, SPAG5, CIP2A, SUB1, RPS21, BZW2, DDX31, SPATA31A7, SART3, CLPTM1, WDR36, TTC27, COPB2, DHX15, ASPH, SEC13, PES1, MEMO1, MRTO4, RPL18A, IGF2BP3,
AHCTF1, CCT5, EIF2B4, AGRN, DOCK8, ANAPC2, PRC1, WDR74, OBSL1, CUL1, DNAJA4, CDK2, TPD52, FASN, ADD1, DCD, YWHAG, PIAS1, LAMB2, SNRPF, BCLAF1, AKAP8L, ARAP1, ZNF121, CDC45,
RFC4, YLPM1, GSPT1, EZR, GDPD1, BAG2, CORO1C, RPL24, PRP4K, B3GAT3, PITPNB, PTRH2, SAAL1, PSMD9, MLLT11, STAT3, MYL12A, U2AF2, PRKCSH, NEDD1, ETFA, RBBP4, RPS29, COPA, QARS,
CDC20, RPLP0, HSPA5, ESYT1, MPP2, SKA3, RPL27, FUBP3, PRKAG2, PYCR2, C1orf35, ACAT1, RCC2, RAB5IF, VAMP8, CNOT9, TUBA1C, CNOT12, GTPBP1, HECTD1, FER, NUCLEOLIN, MED8, MX1, BAZ1B,
DES, NSUN2, FUS, RFC3, MAP7D2, HBG1, POTEE, ATP1B3, SCAF1, SFPQ, MRPS22, C1QBP, RPS6KA6, DNAJC11, TIAL1, TMEM161A, HUWE1, HNRNPUL1, SLC7A5, AMPD3, SAR1A, SYMPK, LMAN2, UBAP2L, TXN,
INPPL1, EIF4ENIF1, PTK2B, TUFM, PHKG2, ERP44, HAX1, LMBR1, PELO, MYLK3, TTC39B, PABPC4, PARP1, MIA2, DDX1, SFXN4, PPP6R3, DBN1, AFF4, ELF2, MAPK14, RPS26, CCDC124, TMED10, CHCHD3,
ARPC4, PRPF4, VAPA, SACK1H, CHMP4B, PUM2, QTRT2, NUAK1, GNAI1, SMARCD1, DDX42, PHKA1, LIMS2, MAGED2, GPS2, ARL8A, NF1, CLIC1, NDC80, ENO1, IKZF1, H2BC17, LYPLAL1, DOCK5, TUBA4A,
AFG2A, F7, EEF1D, CSK, SSBP1, HSP90AB1, PLS1, MACROH2A1, UTP14A, PSMD3, EGFR, TAF15, COPG2, ATP2A3, PBRM1, ROCK2, CMSS1, ATP2A2, SEC61A1, CST3, ATP5ME, PARK7, PPP6C, CLPX, H1-10,
EXOC6, HIKESHI, GNAO1, NSF, WAPL, AUP1, SERBP1, ACTR2, COPG1, JUP, ETHE1, IPO8, COPB1, MED12L, H3-4, HNRNPA1, TRRAP, DSP, SNRPA, STOML2, NOL8, DDX27, SPEN, EP400, INTS3,
ITGA4, NPHS1, MAT2A, APBB1IP, PPP2R1B, SMC3, BCAP31, SEC16A, AFDN, CNOT1, UBR5, KRAS, RHOT1, UNC45A, S100A9, SLC25A13, SNX3, DIMT1, BCL7C, PSMB8, RPS8, CHLSN, RNGTT, TLN1, SEC23A,
PHLDB1, TFAM, PGAM1, KTN1, HDAC6, EIF4H, NELFB, SRP9, ERCC3, PHGDH, SNRPD2, EXOC5, TRIP13, EIF5B, MARK4, CDK1, ZBTB7C, HLA-A, DYNLL2, KARS1, SARS1, RESF1, BLVRB, SEC61B, CLPB,
LSM14A, UQCRC1, SLC3A2, DYNC1LI1, IK, PALB2, MAGED1, STAG1, SRSF5, CTNNA1, ZBTB9, KIF21A, FYTTD1, HSPA1B, CSNK2A1, GIGYF1, DNM2, GTF3C2, NQO1, HOXB9, OBI1, SMARCE1, H2BC7, UBA52, AP2B1,
STK33, SMN2, RBM3, SURF4, LGALS3BP, SEC24C, TOR1AIP1, RPL19, TIMM44, RB1CC1, STAT1, CYB5R3, IPO9, GRB2, OTOP2, GTSE1, NAE1, NDUFA13, RPS2, ARPC3, RAB2A, SIN3A, SRP68, RBM4, HNRNPF,
PHB2, KLF16, NEDD8, BDH1, MYH9, PDCD11, CCT2, SEPTIN2, DGKG, NOC4L, ATP5MK, BTAF1, RACK1, NDUFS3, HSD17B10, SACS, PLA2G4F, COL8A1, HNRNPA0, MYL6, AGK, BRF2, SUCLG1, MLKL, SCO2,
BMP2K, RCC1, NUP160, MICOS13, DSTN, THOC1, POLE, KPNA1, RANBP1, GTF2B, ARID1A, ZNF281, KIF5B, PHB1, MCM5, RPL10, TTC1, GSK3A, UQCRC2, POLR2L, BRD7, NLRX1, VDAC2, POLR2J, COX5B,
IRS4, NUDT4, SLC16A1, TUBB4B, GNAI3, ACACA, EIF4B, CAT, ARHGAP1, PSMB1, MYCBP, RPS19, RCN1, HAUS5, RELA, TARBP2, CCT8, MED10, MED21, MAP2K7, DDR1, PARVB, EWSR1, TCOF1, TBL1XR1,
DIAPH1, RAB14, EPS15L1, TMPO, ASS1, SCAF8, TRA2B, LGALS3, EIF3F, EXOSC10, TBKBP1, MAP4, NUDT21, CLINT1, HSDL2, SLC39A7, MRPL43, MED25, CLNS1A, PDCD6, DYNC1I2, MBD3, POLR2F, ATP5MF, ALDH18A1,
CRB1, HSPB1, PPBP, PNN, YWHAZ, RHBDD2, FIS1, PDZRN4, ARF4, P4HA1, SLC25A21, UBR2, RBM17, BACH1, EPCAM, CCT6A, MAGEE2, PFKP, HLA-H, ANP32A, MYO9A, CPSF3, SRSF7, BRD4, MED19,
GMPS, GID8, ANKHD1, DECR1, FAR2, EEA1, EEF2, ANXA7, CYCS, CLN6, DNAJA1, SLC25A4, ACTL6A, SHOC2, B3GNT1, PSMA4, TFCP2, LMAN1, HOXC8, PURA, RPL37A, NDUFS7, SIK3, HIP1R, DNAJA3,
SRP54, RANBP3, ARF5, PSMC6, NCAPH, CCNB1, CLN3, HBZ, PIAS2, PSMD11, PSMA1, EXOC4, PRKAB1, RING1, CCDC47, DCTN2, ACIN1, CALU, TRAF6, GTF2A1, RPL13, VAMP3, KANSL1, TOP2A, POLR2G,
ENAH, ATP1A1, THRAP3, RAB10, CTTN, CLTA, TIMM23, PABPC1, CEP44, PI4KA, RPL5, PEG3, SRPRB, MAP7, MON2, KDELR2, SEPTIN9, MAGEA6, SLC7A9, SLC25A19, VCP, PRPF19, MBNL1, PRKAR2A, KLB,
RAB1A, CLCC1, GRWD1, ARFIP1, SYNCRIP, CUL4B, ASH2L, CALR, HDAC1, PSTPIP2, KRT4, CSTF3, ACTB, SDCBP, RFC5, ABCE1, LBR, FARSB, CYTH1, PPP2R1A, RSL1D1, HDLBP, GOLGB1, NOP2, YBX2,
COX15, MVP, DDX41, KRT17, ELOB, PPFIA1, GPAT4, ELL2, ESS2, DYNLL1, DYNC1H1, STK24, DDX5, CDH1, HSPA9, MZT2B, DCC, AURKB, IQGAP1, TUBB2A, AIP, STAG2, ERAP1, EXOC3, ACOX1,
CHTF18, AP1G1, COXFA4, MED30, SRSF11, SEPTIN11, MED18, HOXA9, RAP2B, BRD8, CALM1, ATAD1, SNRPE, TRAP1, PTOV1, SARNP, RPP30, CHEK1, EPN1, KRT10, ARG1, BEGAIN, BZW1, CELF2, COA5,
PNKD, PLLP, ACADVL, CPSF2, MTHFD2, SUPV3L1, TAF9, RSU1, CAMSAP3, U2AF1, TPX2, RLF, HNRNPA2B1, MARCKSL1, CPSF4, GNA14, SIK2, SUMO2, SCP2, CDC23, ATP5PD, WRNIP1, DNAJB1, IGKC, YKT6,
ETV6, RPL23A, RBM15, POLR2D, GATAD2A, C3, IGF2BP2, STAB1, RPL6, NUP133, LUC7L2, KRT6B, SUCLA2, TOPBP1, SLC25A18, XRN1, GNPAT, RBMX, CYC1, SNX5, RPS10, SNX12, HIP1, PSMD13, THAP1,
HADHA, LYPLA1, KMT2D, TSPAN8, CHD8, PRKAG1, HNRNPL, GAK, NUMA1, EIF4G2, HLA-C, H1-3, CIRBP, FLNC, EPS8L2, ATAD3C, AFG3L2, RNPS1, ZNG1F, MLEC, CAPZB, FANCD2, NDUFA10, MED26, PDIA4,
APRT, SMARCA4, PSMC4, WDR18, ADD3, NCAPG, PHIP, CACNA1I, SLC25A33, WDR5, GTF3C3, SDHB, TOX4, RYR2, ASNS, TUBGCP2, DDOST, RPS15A, PAK1, GP1BB, KRT16, ADNP, ILF3, EIF2S1, PSMA3,
KRT78, ACTN4, GRPEL1, RPL38, HNRNPU, ANP32B, PSMC1, DPF2, RANGAP1, PHKA2, DHX16, MARS1, SPR, DDX19B, FDFT1, PPT1, RANBP2, RCBTB1, DLAT, LRPPRC, CDC5L, PRCC, MED31, USP39, EBNA1BP2,
PRMT1, AP2M1, KHSRP, GATAD2B, MAP1B, RPS28, POLDIP2, DTYMK, PPP1CA, PLS3, FERMT1, CCDC85C, SMARCC2, CNNM3, PRDX3, PYGL, TSC22D1, NSDHL, RBM7, IQGAP3, DOCK2, NR2F6, GEMIN5, RNH1, CYTH3,
CAND1, SNRNP200, CKAP5, RUVBL2, DEPDC7, KIF4A, RPS6KA3, RPS7, GAPDH, PCCA, UPF2, SF3B2, FBXW8, RPAP2, RBBP5, CLASP1, IPO13, PHF5A, SPTLC1, ABCF3, KIF11, UTP4, DHX9, HNRNPAB, VSNL1,
MSANTD4, CHD6, DMD, NPM1, TTK, ASF1A, RPSA, PTGES2, OXA1L, PFN1, SRPK1, LDHB, SACK1D, HAUS1, RRP12, MED28, CCNC, PDS5A, LRRC1, WDR77, S100A11, POLR3E, STT3B, PSMD6, CHERP,
STIP1, BET1, LARP4B, DOCK7, CAMK1D, SRRM1, H4C6, CROT, RBM34, ARFGEF2, MAP3K11, TNPO1, TBCD, HPX, ARCN1, METTL13, MRE11, ZMYM2, SLA2, CFD, NCOR1, ELP1, TACC2, CAMK2G, SLC25A12,
NOMO1, TMOD3, CDKN2AIP, RUNX1, EEF1G, TUBA1B, CHD4, NDUFA8, AK2, ANAPC10, PPA1, H2BC13, RAC1, DOCK1, DSC1, KRT15, AIMP2, PSMA7, NLRC4, TMED2, PF4V1, KRT13, PAXBP1, SYNGR1, HLTF,
FANCI, PKM, RALB, SNW1, PKP3, SPTLC2, SV2A, NUP93, RFT1, HDAC5, PPIG, ANKRD17, MED16, LARS1, COX6C, OR3A2, SETX, CTNNB1, HBA2, HAUS4, PRKACA, HEBP1, SDF4, MCM2, DDX23,
IDH3A, DNMT1, SLC25A24, HBG2, BCAS2, FAR1, MSX1, PRDX1, PRKCD, GANAB, RBM22, IDH3B, AP2A1, HIRA, IST1, MAP2K4, HEY1, TGM3, FUBP1, RPLP1, TUBA3E, TRAPPC11, GART, ABCB7, CAVIN1,
ITGA2, VAC14, PGRMC2, HNRNPCL1, FOXK2, PMVK, STUB1, SSRP1, SNAP29, KIAA0232, UBE2NL, TIMM13, ATP1A3, TRIM21, HMMR, STK4, CSTF1, COL1A1, DHX8, INTS1, EIF2S2, GTPBP4, SMARCA2, TP53BP1, RPL30,
SLC25A22, EPB41L1, MLF2, MAD1L1, RAB7A, COPS3, RPL22, HDAC11, BRD2, SNRPD1, DNAJB6, IGHG1, EIF2D, RPS16, RAB11A, ACP1, ITGA5, RDH11, RBM12B-AS1, FBL, MYL4, YES1, SSUH2, FSCN1, POLR3D,
EIF3G, DNALI1, RABL6, YWHAQ, VASP, ITIH1, CKAP4, HMOX2, MTDH, LDLRAP1, SCN1A, TUBB4A, APOC1, IDH3G, UBE2C, RRBP1, CPNE3, POLR2I, PIM1, MTA2, MACF1, SNAPIN, CDCP1, SLC37A4, DNAJA2,
POLR2E, SF3A1, TIAM1, TTPAL, MED9, NR2F2, EIF3B, PDHB, UBN1, KTI12, XPO1, MCM7, DDX50, VPS33B, CFL1, SERPING1, PWP1, PRKDC, NTPCR, ARL1, MDN1, SRSF9, COX5A, LAMP1, IPO7,
CCNT1, VRK1, ATAD3B, RACGAP1, TMOD2, EHD1, ANXA1, NONO, TPM3, NDUFAF4, FNTA, MAPK8, RBM14, EIF3H, SLC1A5, TPD52L2, NOP56, GRAP2, PTPN23, PRPF31, CDC73, ADRA1B, DHRS7B, PTPN1, TAF12,
ANXA11, STRAP, AP4E1, TIMMDC1, GNB1L, IGF2BP1, EEF1B2, NIPBL, SLC25A11, RPL12, CYP51A1, RHEB, DAZAP1, ATG7, ACBD5, BAZ1A, WDR41, HNRNPA3, RAB35, NR2C2, SSR4, ERCC4, HCFC1, MED4, APOA1,
ACSL1, TLN2, YWHAB, ACSL4, KRT19, TERF2, NBN, RCN2, XPOT, MED6, ATP5F1C, TOMM34, MYH10, DNAJB12, NUP37, RPLP2, SMARCC1, GNB3, DHRS7, ITSN2, VARS1, GTF3C5, FGA, PPP6R1, KCNMA1,
CHD7, AGFG1, PSMB6, HACL2, PUF60, RPS27, SNU13, SCCPDH, PLK1, MSH6, SYNE2, GFAP, SLC25A6, SDF2L1, LAGE3, GNL3L, DSG1, RPS20, EIF2A, FLNA, LRRC40, TARS1, SRP19, YEATS4, KLHDC2,
NEK6, PDCD6IP, GTF3C4, COX17, RAVER1, WDR48, RPRD1A, SYNJ2BP, MAX, CNOT3, NUDC, SFI1, UBR4

Set: GCN1L1
GCN1 general control of amino-acid synthesis 1-like 1 (yeast).  (NCBI Entrez Gene Database, 10985)
Link: http://www.ncbi.nlm.nih.gov/gene/10985
